TG(18:3(9Z,12Z,15Z)/18:0/18:3(9Z,12Z,15Z))[iso3]
Homo sapiens, Harmonizome dataset HMDB Metabolites of Enzymes

Link: http://www.hmdb.ca/metabolites/HMDB10501
Set type: metabolite
Association: protein-metabolite associations by manual literature curation
Measurement: association by literature curation

Genes (26):
- MTTP (microsomal triglyceride transfer protein)
- PLB1 (phospholipase B1)
- DGAT2 (diacylglycerol O-acyltransferase 2)
- DGAT1 (diacylglycerol O-acyltransferase 1)
- LIPF (lipase F, gastric type)
- MOGAT3 (monoacylglycerol O-acyltransferase 3)
- PNLIPRP2 (pancreatic lipase related protein 2 (gene/pseudogene))
- CEL (carboxyl ester lipase)
- GPAT3 (glycerol-3-phosphate acyltransferase 3)
- MOGAT2 (monoacylglycerol O-acyltransferase 2)
- PNPLA2 (patatin like domain 2, triacylglycerol lipase)
- PNPLA4 (patatin like domain 4, phospholipase and triacylglycerol lipase)
- LIPE (lipase E, hormone sensitive type)
- LIPC (lipase C, hepatic type)
- MGLL (monoglyceride lipase)
- PNLIPRP3 (pancreatic lipase related protein 3)
- PNLIPRP1 (pancreatic lipase related protein 1)
- CES1 (carboxylesterase 1)
- PNPLA3 (patatin like domain 3, 1-acylglycerol-3-phosphate O-acyltransferase)
- APOC2 (apolipoprotein C2)
- PLIN4 (perilipin 4)
- PNLIP (pancreatic lipase)
- LPL (lipoprotein lipase)
- MOGAT1 (monoacylglycerol O-acyltransferase 1)
- LIPG (lipase G, endothelial type)
- P4HB (prolyl 4-hydroxylase subunit beta)
